# Arterial Thrombosis

Organism: Homo sapiens
Source: Harmonizome dataset DisGeNET Gene-Phenotype Associations
Set type: phenotype
Association: gene-phenotype associations curated from genetic association studies
Measurement: genetic association by data aggregation from genome-wide association and other genetic association studies

The formation of a blood clot inside an artery. (Human Phenotype Ontology, HP_0004420)

Genes (32):
PROS1 XDH TET2 TLR4 IL10 CCR1 THPO MPL ERAP1 PTPN22 CALR JAK2 HLA-B KLRC4 FAS FCGR2C MYH7 MEFV SERPINE1 F7 TP53 UBAC2 STAT4 HIF1A C4A
IL12A PTEN AKT1 CBS SERPINC1 SH2B3 IL23R

Link: https://www.disgenet.org/browser/0/1/0/C0151942
